Organism: Homo sapiens
Source: DGIdb

Targets (5):
- SSTR1 (somatostatin receptor 1): binder; ChEMBL
- SSTR2 (somatostatin receptor 2): binder; ChEMBL
- SSTR3 (somatostatin receptor 3): binder; ChEMBL
- SSTR4 (somatostatin receptor 4): binder; ChEMBL
- SSTR5 (somatostatin receptor 5): binder; ChEMBL

Compound: LUTETIUM DOTATATE LU-177
